Anxiety neurosis (finding)
Homo sapiens, DisGeNET, all sources

UMLS: C1279420
Class: Mental or Behavioral Dysfunction

Score 0.3 or more (44):
DRD2 PAM SLC6A4 TNF ADORA2A APP CACNA1C CHRNA5 CHRNB2 CNR1 CRH CRHR1 CRHR2 CRP DNMT1 FMR1 FOS GABRA2 GLO1 GNB1 GRM8 HTR7 IFNA2 MAPT MDK
MECP2 MIF NPY NPY1R OXT SERPINA1 SLC6A3 TG UCN EOMES CARTPT MAGI2 RAI1 DISC1 SHANK1 DIXDC1 TAFA2 MIR34A NPS

Score below 0.1, mostly text-mined (31):
- AMY1A (amylase alpha 1A)
- AMY1B (amylase alpha 1B)
- AMY1C (amylase alpha 1C)
- BDNF (brain derived neurotrophic factor)
- FKBP5 (FKBP prolyl isomerase 5)
- IL1B (interleukin 1 beta)
- APOE (apolipoprotein E)
- CECR (cat eye syndrome chromosome region)
- EDNRA (endothelin receptor type A)
- ELK3 (ETS transcription factor ELK3)
- GTF2I (general transcription factor IIi)
- IL1A (interleukin 1 alpha)
- IL6 (interleukin 6)
- LGALS3 (galectin 3)
- MT-CO2 (mitochondrially encoded cytochrome c oxidase II)
- MT-ND2 (mitochondrially encoded NADH dehydrogenase 2)
- MT-ND6 (mitochondrially encoded NADH dehydrogenase 6)
- NARS1 (asparaginyl-tRNA synthetase 1)
- NFKB2 (nuclear factor kappa B subunit 2)
- NGF (nerve growth factor)
- PYY (peptide YY)
- TSPAN31 (tetraspanin 31)
- TTN (titin)
- IL1R2 (interleukin 1 receptor type 2)
- GDE1 (glycerophosphodiester phosphodiesterase 1)
- NANS (N-acetylneuraminate synthase)
- WNT4 (Wnt family member 4)
- SPNS1 (SPNS lysolipid transporter 1, lysophospholipid)
- EBPL (EBP like)
- ARSI (arylsulfatase family member I)
- MTCO2P12 (MT-CO2 pseudogene 12)
